Gene set: Trypsin Inhibitor-like, cysteine rich domain
Species: Homo sapiens
Database: Enrichr library InterPro Domains 2019
Set type: genes whose proteins contain a domain or belong to a family
Resource: https://www.ebi.ac.uk/interpro/

Genes (13):
- MUC2 (mucin 2, oligomeric mucus/gel-forming)
- MUC19 (mucin 19, oligomeric (gene/pseudogene))
- ZAN (zonadhesin)
- MUC5B (mucin 5B, oligomeric mucus/gel-forming)
- VWF (von Willebrand factor)
- SSPOP (SCO-spondin, pseudogene)
- OTOG (otogelin)
- TECTA (tectorin alpha)
- FCGBP (Fc gamma binding protein)
- MUC6 (mucin 6, oligomeric mucus/gel-forming (gene/pseudogene))
- OTOGL (otogelin like)
- BMPER (BMP binding endothelial regulator)
- MUC5AC (mucin 5AC, oligomeric mucus/gel-forming)
